# autophagosome assembly (GO:0000045)

Organism: Homo sapiens
Source: miEAA, GO Annotations indirect mature

microRNAs (1092):
hsa-miR-6782-5p, hsa-miR-6883-5p, hsa-let-7g-5p, hsa-miR-4768-3p, hsa-miR-3064-5p, hsa-miR-455-5p, hsa-miR-197-5p, hsa-miR-502-5p, hsa-miR-4714-5p, hsa-miR-17-5p, hsa-miR-548ad-5p, hsa-miR-6747-3p, hsa-miR-6826-5p, hsa-miR-6079, hsa-miR-216a-3p, hsa-miR-4766-5p, hsa-miR-4469, hsa-miR-1250-3p, hsa-miR-6817-3p, hsa-miR-132-3p, hsa-miR-4516, hsa-miR-4698, hsa-miR-1914-5p, hsa-miR-7845-5p, hsa-miR-3149,
hsa-miR-4726-5p, hsa-miR-124-3p, hsa-miR-328-3p, hsa-miR-5590-5p, hsa-miR-3691-3p, hsa-miR-6835-5p, hsa-miR-485-5p, hsa-miR-4491, hsa-miR-1236-3p, hsa-miR-4662a-5p, hsa-miR-10b-3p, hsa-miR-1468-3p, hsa-miR-128-3p, hsa-miR-15a-5p, hsa-miR-3918, hsa-miR-6884-5p, hsa-miR-96-5p, hsa-miR-4500, hsa-miR-16-5p, hsa-miR-5100, hsa-miR-548aq-3p, hsa-miR-1207-3p, hsa-miR-98-5p, hsa-miR-3620-3p, hsa-miR-3928-5p,
hsa-miR-145-5p, hsa-miR-1262, hsa-miR-1207-5p, hsa-miR-548bb-3p, hsa-miR-3135b, hsa-miR-101-5p, hsa-miR-548ab, hsa-miR-4795-5p, hsa-miR-6875-5p, hsa-miR-6791-3p, hsa-miR-6848-5p, hsa-miR-5590-3p, hsa-miR-4667-3p, hsa-miR-548am-5p, hsa-miR-892c-5p, hsa-miR-620, hsa-miR-541-5p, hsa-miR-3927-3p, hsa-miR-4513, hsa-miR-6751-5p, hsa-miR-4524a-5p, hsa-miR-892b, hsa-miR-8054, hsa-miR-4739, hsa-miR-103a-3p,
hsa-miR-3940-3p, hsa-miR-671-3p, hsa-miR-3689b-3p, hsa-miR-4801, hsa-miR-433-3p, hsa-miR-5581-5p, hsa-miR-513c-3p, hsa-miR-6129, hsa-miR-7113-5p, hsa-miR-519c-3p, hsa-miR-4723-3p, hsa-miR-6806-3p, hsa-miR-6511b-5p, hsa-miR-6793-5p, hsa-miR-600, hsa-miR-6848-3p, hsa-miR-6808-3p, hsa-miR-1914-3p, hsa-miR-3158-3p, hsa-miR-6892-5p, hsa-miR-4514, hsa-miR-1827, hsa-miR-26a-5p, hsa-miR-622, hsa-miR-885-5p,
hsa-miR-300, hsa-miR-6802-3p, hsa-miR-885-3p, hsa-miR-296-3p, hsa-miR-875-3p, hsa-miR-4713-5p, hsa-miR-3187-5p, hsa-miR-4510, hsa-miR-338-5p, hsa-miR-6758-5p, hsa-miR-520d-5p, hsa-miR-451b, hsa-miR-548ah-5p, hsa-miR-520a-3p, hsa-miR-548aq-5p, hsa-miR-3148, hsa-miR-3132, hsa-miR-3689d, hsa-miR-216b-5p, hsa-miR-744-5p, hsa-miR-190a-3p, hsa-miR-15b-5p, hsa-miR-514b-3p, hsa-miR-148b-5p, hsa-miR-548ah-3p,
hsa-miR-3618, hsa-miR-545-3p, hsa-miR-6500-5p, hsa-miR-24-3p, hsa-miR-1287-5p, hsa-miR-6791-5p, hsa-miR-580-3p, hsa-miR-4468, hsa-miR-874-3p, hsa-miR-4776-3p, hsa-miR-4297, hsa-miR-6516-3p, hsa-miR-146a-5p, hsa-miR-3126-5p, hsa-miR-548aw, hsa-miR-29a-3p, hsa-miR-4679, hsa-miR-33b-5p, hsa-miR-571, hsa-miR-3912-5p, hsa-miR-2467-5p, hsa-miR-4691-3p, hsa-miR-6861-3p, hsa-miR-19a-3p, hsa-miR-302d-3p,
hsa-miR-3925-5p, hsa-miR-4789-3p, hsa-miR-34b-3p, hsa-miR-1206, hsa-miR-6785-5p, hsa-miR-6806-5p, hsa-miR-8085, hsa-miR-216a-5p, hsa-miR-1307-3p, hsa-miR-3975, hsa-miR-143-3p, hsa-miR-10a-5p, hsa-miR-1205, hsa-miR-30b-3p, hsa-miR-552-3p, hsa-miR-889-3p, hsa-miR-6780a-5p, hsa-miR-548o-5p, hsa-miR-548c-5p, hsa-miR-6734-5p, hsa-miR-4252, hsa-miR-5584-3p, hsa-miR-181b-5p, hsa-miR-34a-5p, hsa-miR-376a-2-5p,
hsa-miR-3614-5p, hsa-miR-520b-3p, hsa-miR-1303, hsa-miR-539-5p, hsa-miR-5189-5p, hsa-miR-3688-3p, hsa-miR-7850-5p, hsa-miR-6753-5p, hsa-miR-26b-5p, hsa-miR-1288-5p, hsa-miR-25-3p, hsa-miR-5697, hsa-miR-449c-5p, hsa-miR-548e-3p, hsa-miR-3124-3p, hsa-miR-212-5p, hsa-miR-3529-3p, hsa-miR-556-3p, hsa-miR-548ae-5p, hsa-miR-27b-5p, hsa-miR-149-3p, hsa-miR-1305, hsa-miR-6771-3p, hsa-miR-376c-3p, hsa-miR-6894-5p,
hsa-miR-3978, hsa-miR-6756-5p, hsa-miR-559, hsa-miR-4310, hsa-miR-4659b-5p, hsa-miR-4427, hsa-miR-30e-3p, hsa-miR-887-5p, hsa-miR-449b-3p, hsa-miR-93-5p, hsa-miR-4750-3p, hsa-miR-3153, hsa-miR-103b, hsa-miR-3163, hsa-miR-6792-5p, hsa-miR-6501-5p, hsa-miR-6787-3p, hsa-miR-4722-3p, hsa-miR-548ae-3p, hsa-miR-221-3p, hsa-miR-4494, hsa-miR-7112-3p, hsa-miR-8068, hsa-miR-8485, hsa-miR-550b-2-5p,
hsa-miR-208a-3p, hsa-miR-4802-3p, hsa-miR-3662, hsa-miR-129-5p, hsa-miR-320c, hsa-miR-4733-3p, hsa-miR-548e-5p, hsa-miR-506-5p, hsa-miR-3689a-3p, hsa-miR-512-3p, hsa-miR-766-5p, hsa-miR-5685, hsa-miR-548f-3p, hsa-miR-7-2-3p, hsa-miR-6836-3p, hsa-miR-6788-5p, hsa-miR-3190-3p, hsa-miR-651-3p, hsa-miR-139-5p, hsa-miR-3942-3p, hsa-miR-6831-5p, hsa-miR-508-5p, hsa-miR-1266-5p, hsa-miR-4640-3p, hsa-miR-6881-5p,
hsa-miR-4722-5p, hsa-miR-5688, hsa-miR-548a-3p, hsa-miR-4699-5p, hsa-miR-2355-5p, hsa-miR-4794, hsa-miR-3180, hsa-miR-3120-3p, hsa-miR-4298, hsa-miR-548j-5p, hsa-miR-30c-1-3p, hsa-miR-6887-3p, hsa-miR-6504-3p, hsa-miR-146a-3p, hsa-miR-4662a-3p, hsa-miR-6829-3p, hsa-miR-6133, hsa-miR-92a-3p, hsa-miR-1276, hsa-miR-664a-5p, hsa-miR-4783-3p, hsa-miR-548au-3p, hsa-miR-4736, hsa-miR-4522, hsa-miR-4726-3p,
hsa-miR-5089-5p, hsa-miR-320b, hsa-miR-6507-5p, hsa-miR-155-5p, hsa-miR-4772-3p, hsa-miR-6868-3p, hsa-miR-4649-3p, hsa-miR-612, hsa-miR-30d-5p, hsa-miR-370-5p, hsa-miR-5010-3p, hsa-miR-548p, hsa-miR-7974, hsa-miR-1193, hsa-miR-224-3p, hsa-miR-6862-5p, hsa-miR-182-5p, hsa-miR-6130, hsa-miR-195-3p, hsa-miR-192-5p, hsa-miR-424-5p, hsa-miR-3168, hsa-miR-6516-5p, hsa-miR-802, hsa-miR-7973,
hsa-miR-30d-3p, hsa-miR-5194, hsa-miR-6781-5p, hsa-miR-3606-3p, hsa-miR-6805-5p, hsa-miR-6511a-5p, hsa-miR-526b-3p, hsa-miR-1910-5p, hsa-miR-6727-3p, hsa-miR-515-5p, hsa-miR-4761-5p, hsa-miR-6771-5p, hsa-miR-375-3p, hsa-miR-6830-5p, hsa-miR-548aj-5p, hsa-miR-519a-3p, hsa-miR-4691-5p, hsa-miR-4659a-5p, hsa-miR-4796-3p, hsa-miR-374b-5p, hsa-miR-6134, hsa-miR-4685-5p, hsa-miR-504-3p, hsa-miR-324-3p, hsa-miR-4433b-5p,
hsa-miR-6798-5p, hsa-miR-4633-3p, hsa-miR-1224-3p, hsa-miR-224-5p, hsa-miR-6817-5p, hsa-miR-6512-3p, hsa-miR-4672, hsa-miR-4700-3p, hsa-miR-6076, hsa-miR-6513-5p, hsa-miR-4282, hsa-miR-138-2-3p, hsa-miR-185-5p, hsa-miR-3065-5p, hsa-miR-548h-3p, hsa-miR-548as-5p, hsa-miR-4789-5p, hsa-miR-488-5p, hsa-miR-6736-5p, hsa-miR-429, hsa-miR-5680, hsa-miR-6738-5p, hsa-miR-548a-5p, hsa-miR-3919, hsa-miR-3152-3p,
hsa-miR-20a-5p, hsa-miR-1248, hsa-miR-597-3p, hsa-miR-6751-3p, hsa-miR-1249-5p, hsa-miR-92b-3p, hsa-miR-5580-5p, hsa-miR-6779-3p, hsa-miR-4635, hsa-miR-339-5p, hsa-miR-5000-3p, hsa-miR-9500, hsa-miR-301a-5p, hsa-miR-30b-5p, hsa-miR-548i, hsa-miR-3714, hsa-miR-509-3-5p, hsa-miR-548ap-5p, hsa-miR-142-5p, hsa-miR-7843-3p, hsa-miR-6855-3p, hsa-miR-567, hsa-miR-4677-3p, hsa-miR-181c-5p, hsa-miR-548w,
hsa-miR-637, hsa-miR-4292, hsa-miR-6508-3p, hsa-miR-599, hsa-miR-3664-5p, hsa-miR-3159, hsa-miR-4534, hsa-miR-659-3p, hsa-miR-6733-5p, hsa-miR-22-5p, hsa-miR-603, hsa-miR-4793-3p, hsa-miR-513b-3p, hsa-miR-1825, hsa-miR-7976, hsa-miR-6858-3p, hsa-miR-4308, hsa-miR-6124, hsa-miR-4504, hsa-miR-6873-3p, hsa-miR-6514-3p, hsa-miR-1226-5p, hsa-miR-3909, hsa-miR-150-5p, hsa-miR-30c-5p,
hsa-miR-3143, hsa-miR-6860, hsa-miR-6816-5p, hsa-miR-3196, hsa-miR-4524b-5p, hsa-miR-939-3p, hsa-miR-6796-3p, hsa-miR-6892-3p, hsa-miR-6818-3p, hsa-miR-1289, hsa-let-7d-5p, hsa-miR-4685-3p, hsa-miR-449a, hsa-miR-6890-3p, hsa-miR-766-3p, hsa-miR-4758-5p, hsa-miR-4734, hsa-miR-376b-3p, hsa-miR-545-5p, hsa-miR-2113, hsa-miR-4638-5p, hsa-miR-505-3p, hsa-miR-708-5p, hsa-miR-4666a-3p, hsa-miR-513a-3p,
hsa-miR-3130-5p, hsa-miR-6783-5p, hsa-miR-586, hsa-miR-6814-5p, hsa-miR-1238-5p, hsa-miR-211-3p, hsa-miR-676-3p, hsa-let-7i-5p, hsa-miR-4804-3p, hsa-miR-595, hsa-miR-4518, hsa-miR-4483, hsa-miR-4531, hsa-miR-1299, hsa-miR-4721, hsa-miR-214-5p, hsa-miR-6769b-5p, hsa-miR-6888-5p, hsa-miR-7154-3p, hsa-miR-1343-3p, hsa-miR-6853-3p, hsa-miR-6849-3p, hsa-miR-1185-2-3p, hsa-miR-3929, hsa-miR-1273h-5p,
hsa-miR-4319, hsa-miR-3118, hsa-miR-1252-5p, hsa-miR-503-5p, hsa-miR-5087, hsa-miR-3926, hsa-miR-6752-5p, hsa-miR-1-3p, hsa-miR-1231, hsa-miR-7153-5p, hsa-miR-4797-5p, hsa-miR-3609, hsa-miR-588, hsa-miR-3133, hsa-miR-196a-3p, hsa-miR-638, hsa-miR-3202, hsa-miR-181a-3p, hsa-miR-548ao-3p, hsa-miR-148b-3p, hsa-miR-6808-5p, hsa-miR-593-3p, hsa-miR-4443, hsa-miR-548d-5p, hsa-miR-383-5p,
hsa-miR-519d-3p, hsa-miR-759, hsa-miR-3121-5p, hsa-miR-222-3p, hsa-miR-8071, hsa-miR-200c-3p, hsa-miR-16-2-3p, hsa-miR-4651, hsa-miR-548ar-3p, hsa-miR-6077, hsa-miR-3127-5p, hsa-miR-372-3p, hsa-miR-4703-5p, hsa-miR-7113-3p, hsa-miR-421, hsa-miR-5190, hsa-miR-299-3p, hsa-miR-4653-5p, hsa-miR-582-5p, hsa-miR-494-3p, hsa-miR-520f-3p, hsa-miR-153-5p, hsa-miR-548ar-5p, hsa-miR-3944-5p, hsa-miR-181d-5p,
hsa-miR-6741-3p, hsa-miR-4293, hsa-miR-561-5p, hsa-miR-548ay-5p, hsa-miR-4482-5p, hsa-miR-130b-3p, hsa-miR-6741-5p, hsa-miR-6825-5p, hsa-miR-619-5p, hsa-miR-6780a-3p, hsa-miR-4327, hsa-miR-4717-3p, hsa-miR-6886-3p, hsa-miR-6847-3p, hsa-miR-6865-3p, hsa-miR-4251, hsa-miR-3184-5p, hsa-miR-549a-3p, hsa-miR-4649-5p, hsa-miR-30a-3p, hsa-miR-197-3p, hsa-miR-3921, hsa-miR-4314, hsa-miR-6792-3p, hsa-miR-548b-5p,
hsa-miR-624-3p, hsa-miR-210-3p, hsa-miR-4524a-3p, hsa-miR-133b, hsa-miR-6797-3p, hsa-miR-4484, hsa-miR-4446-3p, hsa-miR-511-3p, hsa-miR-7107-3p, hsa-miR-4451, hsa-miR-3689c, hsa-miR-125a-5p, hsa-miR-146b-3p, hsa-miR-7158-5p, hsa-miR-1296-3p, hsa-miR-4761-3p, hsa-miR-4745-5p, hsa-miR-6764-5p, hsa-miR-3621, hsa-miR-6833-3p, hsa-miR-452-3p, hsa-miR-371a-3p, hsa-miR-3162-3p, hsa-miR-200b-5p, hsa-miR-193b-3p,
hsa-miR-5689, hsa-miR-520e-3p, hsa-miR-519b-3p, hsa-miR-661, hsa-let-7f-5p, hsa-miR-30c-2-3p, hsa-miR-4535, hsa-miR-5582-3p, hsa-miR-4495, hsa-miR-765, hsa-miR-6769b-3p, hsa-miR-4720-3p, hsa-miR-4475, hsa-miR-6843-3p, hsa-miR-548au-5p, hsa-miR-6845-3p, hsa-miR-206, hsa-miR-7-5p, hsa-miR-130b-5p, hsa-miR-518a-5p, hsa-miR-4653-3p, hsa-miR-4743-5p, hsa-miR-4428, hsa-miR-633, hsa-miR-106b-5p,
hsa-miR-4264, hsa-miR-301b-5p, hsa-miR-130a-3p, hsa-miR-136-5p, hsa-miR-3907, hsa-miR-1302, hsa-miR-4731-3p, hsa-miR-3667-3p, hsa-miR-6082, hsa-miR-548h-5p, hsa-miR-4756-3p, hsa-miR-3613-3p, hsa-miR-23b-5p, hsa-miR-6842-5p, hsa-miR-498-5p, hsa-miR-125b-5p, hsa-miR-4323, hsa-miR-10a-3p, hsa-miR-1226-3p, hsa-miR-27b-3p, hsa-miR-302e, hsa-miR-3124-5p, hsa-miR-320e, hsa-miR-548x-5p, hsa-miR-4710,
hsa-miR-7110-3p, hsa-miR-148a-3p, hsa-miR-548av-5p, hsa-miR-142-3p, hsa-miR-299-5p, hsa-miR-152-3p, hsa-miR-3180-3p, hsa-miR-6131, hsa-miR-495-3p, hsa-miR-5583-3p, hsa-miR-497-5p, hsa-miR-4436b-3p, hsa-miR-4423-5p, hsa-miR-542-3p, hsa-miR-4725-5p, hsa-miR-4294, hsa-miR-4668-5p, hsa-miR-5690, hsa-miR-217-5p, hsa-miR-524-5p, hsa-miR-6885-3p, hsa-miR-665, hsa-miR-198, hsa-miR-7159-3p, hsa-miR-3658,
hsa-miR-4657, hsa-miR-6128, hsa-miR-1252-3p, hsa-miR-1227-3p, hsa-miR-320d, hsa-miR-6506-5p, hsa-miR-4701-3p, hsa-miR-3942-5p, hsa-miR-1285-3p, hsa-miR-944, hsa-miR-1260a, hsa-miR-6850-5p, hsa-miR-154-5p, hsa-miR-506-3p, hsa-miR-4690-5p, hsa-miR-4684-3p, hsa-miR-4277, hsa-miR-377-3p, hsa-miR-4716-5p, hsa-miR-761, hsa-miR-17-3p, hsa-miR-101-3p, hsa-miR-613, hsa-miR-6132, hsa-miR-3945,
hsa-miR-4643, hsa-miR-208b-3p, hsa-miR-555, hsa-miR-520c-3p, hsa-miR-5589-5p, hsa-miR-8055, hsa-miR-3616-3p, hsa-miR-363-5p, hsa-miR-2355-3p, hsa-miR-214-3p, hsa-miR-383-3p, hsa-miR-1470, hsa-miR-608, hsa-miR-139-3p, hsa-miR-3190-5p, hsa-miR-3174, hsa-miR-6882-3p, hsa-miR-1321, hsa-miR-4719, hsa-miR-5588-3p, hsa-miR-362-3p, hsa-miR-188-3p, hsa-miR-636, hsa-miR-4536-5p, hsa-miR-30a-5p,
hsa-miR-6891-5p, hsa-miR-8075, hsa-miR-3171, hsa-miR-4303, hsa-miR-370-3p, hsa-miR-320a-3p, hsa-miR-544a, hsa-miR-4640-5p, hsa-miR-629-5p, hsa-miR-342-3p, hsa-miR-6165, hsa-miR-324-5p, hsa-miR-548c-3p, hsa-miR-4482-3p, hsa-miR-455-3p, hsa-miR-6749-3p, hsa-miR-5003-3p, hsa-miR-23b-3p, hsa-miR-6894-3p, hsa-miR-134-5p, hsa-miR-4713-3p, hsa-miR-4763-3p, hsa-miR-3668, hsa-let-7a-5p, hsa-miR-100-5p,
hsa-miR-199a-5p, hsa-miR-6874-3p, hsa-miR-628-5p, hsa-miR-6515-5p, hsa-miR-466, hsa-miR-6828-5p, hsa-miR-6846-5p, hsa-miR-4446-5p, hsa-miR-3678-3p, hsa-miR-19b-3p, hsa-miR-505-5p, hsa-miR-202-3p, hsa-miR-4683, hsa-miR-31-5p, hsa-miR-6507-3p, hsa-miR-4781-5p, hsa-miR-6881-3p, hsa-let-7a-3p, hsa-miR-520g-5p, hsa-miR-6803-5p, hsa-miR-648, hsa-miR-484, hsa-miR-942-3p, hsa-miR-4524b-3p, hsa-miR-3910,
hsa-miR-146b-5p, hsa-miR-646, hsa-miR-4728-5p, hsa-miR-6856-3p, hsa-miR-4762-3p, hsa-miR-6861-5p, hsa-miR-7111-3p, hsa-miR-7978, hsa-miR-527, hsa-miR-4714-3p, hsa-miR-6499-3p, hsa-miR-548aj-3p, hsa-miR-5703, hsa-miR-5093, hsa-miR-6074, hsa-miR-195-5p, hsa-miR-3941, hsa-miR-6501-3p, hsa-miR-4437, hsa-miR-4779, hsa-miR-6807-3p, hsa-miR-6811-3p, hsa-miR-2276-5p, hsa-miR-4786-3p, hsa-miR-4687-5p,
hsa-miR-7106-5p, hsa-miR-150-3p, hsa-miR-3157-3p, hsa-miR-6811-5p, hsa-miR-16-1-3p, hsa-miR-490-3p, hsa-miR-4287, hsa-miR-423-5p, hsa-miR-659-5p, hsa-miR-1294, hsa-miR-204-5p, hsa-miR-6086, hsa-miR-3173-3p, hsa-miR-4755-3p, hsa-miR-8082, hsa-miR-4762-5p, hsa-miR-450a-1-3p, hsa-miR-3187-3p, hsa-miR-5006-3p, hsa-let-7b-5p, hsa-miR-6799-5p, hsa-miR-186-5p, hsa-miR-4539, hsa-miR-3177-5p, hsa-miR-589-5p,
hsa-miR-6748-5p, hsa-miR-6895-3p, hsa-miR-6884-3p, hsa-miR-4760-3p, hsa-let-7b-3p, hsa-miR-4687-3p, hsa-miR-937-5p, hsa-miR-6800-5p, hsa-miR-2116-3p, hsa-miR-4281, hsa-miR-4800-5p, hsa-miR-3611, hsa-miR-577, hsa-miR-3175, hsa-miR-125a-3p, hsa-miR-3974, hsa-miR-4778-5p, hsa-miR-302c-5p, hsa-miR-888-3p, hsa-miR-6731-5p, hsa-miR-1915-3p, hsa-miR-676-5p, hsa-miR-7159-5p, hsa-miR-98-3p, hsa-miR-6895-5p,
hsa-miR-1233-5p, hsa-miR-4280, hsa-miR-6745, hsa-miR-4772-5p, hsa-miR-381-3p, hsa-miR-675-3p, hsa-miR-1185-1-3p, hsa-let-7a-2-3p, hsa-miR-28-5p, hsa-miR-6869-5p, hsa-miR-4506, hsa-miR-4254, hsa-miR-297, hsa-miR-374a-5p, hsa-miR-4646-3p, hsa-miR-3139, hsa-miR-6504-5p, hsa-miR-7851-3p, hsa-miR-6797-5p, hsa-miR-548ac, hsa-miR-6838-5p, hsa-miR-4286, hsa-miR-5579-5p, hsa-miR-548k, hsa-miR-30e-5p,
hsa-miR-7157-5p, hsa-miR-2682-5p, hsa-miR-3160-3p, hsa-miR-124-5p, hsa-miR-6778-3p, hsa-miR-4753-5p, hsa-miR-6730-5p, hsa-miR-6801-5p, hsa-let-7e-5p, hsa-miR-5681a, hsa-miR-4283, hsa-let-7f-1-3p, hsa-miR-181a-5p, hsa-miR-4650-5p, hsa-miR-302a-3p, hsa-miR-4758-3p, hsa-miR-6515-3p, hsa-miR-4499, hsa-miR-335-5p, hsa-miR-3140-5p, hsa-miR-6720-5p, hsa-miR-4676-5p, hsa-miR-3192-5p, hsa-miR-7156-3p, hsa-miR-6826-3p,
hsa-miR-4253, hsa-miR-1229-5p, hsa-miR-938, hsa-miR-4429, hsa-miR-744-3p, hsa-miR-7977, hsa-miR-5195-5p, hsa-miR-329-3p, hsa-miR-548am-3p, hsa-miR-520d-3p, hsa-miR-568, hsa-miR-107, hsa-miR-4478, hsa-miR-6834-5p, hsa-miR-29b-2-5p, hsa-miR-6069, hsa-miR-125b-2-3p, hsa-miR-32-5p, hsa-miR-4701-5p, hsa-miR-6500-3p, hsa-miR-509-5p, hsa-miR-6856-5p, hsa-miR-548bb-5p, hsa-miR-6778-5p, hsa-miR-4257,
hsa-miR-4692, hsa-miR-4680-5p, hsa-miR-4436a, hsa-miR-6867-3p, hsa-let-7f-2-3p, hsa-miR-323a-5p, hsa-miR-1290, hsa-miR-558, hsa-miR-590-3p, hsa-miR-4276, hsa-miR-5195-3p, hsa-miR-7-1-3p, hsa-miR-4727-3p, hsa-miR-548l, hsa-miR-323a-3p, hsa-miR-367-3p, hsa-miR-3612, hsa-miR-631, hsa-miR-8063, hsa-miR-3614-3p, hsa-miR-3619-5p, hsa-miR-6769a-5p, hsa-miR-6514-5p, hsa-miR-6893-5p, hsa-miR-6833-5p,
hsa-miR-7155-3p, hsa-miR-4435, hsa-miR-935, hsa-miR-877-3p, hsa-miR-6851-5p, hsa-miR-106a-5p, hsa-miR-20b-5p, hsa-miR-1199-5p, hsa-miR-7703, hsa-miR-1270, hsa-miR-548z, hsa-miR-492, hsa-miR-6852-5p, hsa-miR-3667-5p, hsa-miR-3185, hsa-miR-4458, hsa-miR-3679-3p, hsa-miR-548an, hsa-miR-212-3p, hsa-miR-302b-3p, hsa-miR-551b-5p, hsa-miR-519e-5p, hsa-miR-877-5p, hsa-miR-4324, hsa-miR-4711-5p,
hsa-miR-376a-3p, hsa-miR-4306, hsa-miR-302c-3p, hsa-miR-3180-5p, hsa-miR-4742-5p, hsa-miR-3161, hsa-miR-6837-5p, hsa-miR-6793-3p, hsa-miR-3675-3p, hsa-miR-570-3p, hsa-miR-215-5p, hsa-miR-223-5p, hsa-miR-548az-3p, hsa-miR-27a-3p, hsa-miR-3135a, hsa-miR-6734-3p, hsa-miR-4708-3p, hsa-miR-890, hsa-let-7c-5p, hsa-miR-6759-5p, hsa-miR-6880-5p, hsa-miR-548x-3p, hsa-miR-548s, hsa-miR-7110-5p, hsa-miR-6823-5p,
hsa-miR-4756-5p, hsa-miR-1184, hsa-miR-4433a-5p, hsa-miR-4488, hsa-miR-6739-5p, hsa-miR-2114-5p, hsa-miR-575, hsa-miR-4512, hsa-miR-7160-5p, hsa-miR-340-5p, hsa-miR-6127, hsa-miR-6779-5p, hsa-miR-615-3p, hsa-miR-133a-5p, hsa-miR-3681-3p, hsa-miR-1233-3p, hsa-miR-4481, hsa-miR-7160-3p, hsa-miR-5702, hsa-miR-6852-3p, hsa-miR-133a-3p, hsa-miR-520a-5p, hsa-miR-6776-5p, hsa-miR-583, hsa-miR-6815-3p,
hsa-miR-6736-3p, hsa-miR-2278, hsa-miR-6836-5p, hsa-miR-7151-3p, hsa-miR-106a-3p, hsa-miR-449b-5p, hsa-miR-6753-3p, hsa-miR-3920, hsa-miR-940, hsa-miR-6746-5p, hsa-miR-1237-3p, hsa-miR-4418, hsa-miR-4797-3p, hsa-miR-525-5p, hsa-miR-9-5p, hsa-miR-2681-5p, hsa-miR-4533, hsa-miR-4663, hsa-miR-6838-3p, hsa-miR-4769-3p, hsa-miR-548f-5p, hsa-miR-5186, hsa-miR-1910-3p, hsa-miR-138-5p, hsa-miR-3136-3p,
hsa-miR-5088-5p, hsa-miR-1225-3p, hsa-miR-222-5p, hsa-miR-5001-3p, hsa-miR-377-5p, hsa-miR-6795-3p, hsa-miR-6766-5p, hsa-miR-7112-5p, hsa-miR-1237-5p, hsa-miR-27a-5p, hsa-miR-4755-5p, hsa-miR-216b-3p, hsa-miR-4697-5p, hsa-miR-532-3p, hsa-miR-1293, hsa-miR-548y, hsa-miR-629-3p, hsa-miR-3922-5p, hsa-miR-3183, hsa-miR-1324, hsa-miR-5586-3p, hsa-miR-4709-3p, hsa-miR-4684-5p, hsa-miR-2392, hsa-miR-6809-3p,
hsa-miR-873-5p, hsa-miR-6893-3p, hsa-miR-642a-5p, hsa-miR-4768-5p, hsa-miR-203a-3p, hsa-miR-4731-5p, hsa-miR-6081, hsa-miR-331-3p, hsa-let-7g-3p, hsa-miR-548j-3p, hsa-miR-1277-5p, hsa-miR-3913-5p, hsa-miR-1247-3p, hsa-miR-6807-5p, hsa-miR-34b-5p, hsa-miR-200b-3p, hsa-miR-382-3p, hsa-miR-4694-5p, hsa-miR-4274, hsa-miR-4709-5p, hsa-miR-4648, hsa-miR-548ak, hsa-miR-6877-5p, hsa-miR-3692-3p, hsa-miR-196a-5p,
hsa-miR-3158-5p, hsa-miR-10b-5p, hsa-miR-7150, hsa-miR-6878-5p, hsa-miR-4690-3p, hsa-miR-4434, hsa-miR-149-5p, hsa-miR-4284, hsa-miR-18a-5p, hsa-miR-548g-5p, hsa-miR-767-3p, hsa-miR-1304-3p, hsa-miR-4644, hsa-miR-6879-3p, hsa-miR-548d-3p, hsa-miR-6874-5p, hsa-miR-4487, hsa-miR-34a-3p, hsa-miR-26b-3p, hsa-miR-122b-5p, hsa-miR-6783-3p, hsa-miR-23a-5p, hsa-miR-122-5p, hsa-miR-4272, hsa-miR-514a-3p,
hsa-miR-3122, hsa-miR-2467-3p, hsa-miR-8066, hsa-miR-671-5p, hsa-miR-6840-3p, hsa-miR-3661, hsa-miR-650, hsa-miR-6729-5p, hsa-miR-373-3p, hsa-miR-1264, hsa-miR-564, hsa-miR-651-5p, hsa-miR-34c-5p, hsa-miR-596, hsa-miR-3925-3p, hsa-miR-3908, hsa-miR-1260b
